AZ9567
Homo sapiens, Probes & Drugs

Targets (5):
- CYP2C19 (cytochrome P450 family 2 subfamily C member 19): biochemical pActivity 4.6
- CYP2D6 (cytochrome P450 family 2 subfamily D member 6 (gene/pseudogene)): biochemical pActivity 4.7
- KCNH2 (potassium voltage-gated channel subfamily H member 2): biochemical pActivity 4.5
- CYP2C9 (cytochrome P450 family 2 subfamily C member 9): biochemical pActivity 4.8
- MAT2A (methionine adenosyltransferase 2A): inhibitor; biochemical pActivity 9.1; cellular pActivity 7.85
